GO term: intracellular monoatomic cation homeostasis
Species: Drosophila melanogaster
Database: Gene Ontology annotations
Description: A homeostatic process involved in the maintenance of a steady state level of monoatomic cations within a cell. Monatomic cations (also called simple cations) are cations consisting of exactly one atom.
Identifier: GO:0030003
Synonyms: cellular monoatomic cation homeostasis
Parent terms: is a intracellular monoatomic ion homeostasis; is a monoatomic cation homeostasis
Child terms with annotated genes: intracellular calcium ion homeostasis (50); intracellular copper ion homeostasis (5); intracellular iron ion homeostasis (21); intracellular zinc ion homeostasis (12); intracellular sodium ion homeostasis (8); intracellular magnesium ion homeostasis (1); intracellular potassium ion homeostasis (8); intracellular manganese ion homeostasis (1); regulation of intracellular pH (40)
Aspect: biological process
Evidence codes: IBA biological aspect of ancestor

Genes annotated directly (2):
- foi (fear-of-intimacy): involved in, IBA
- Zip71B (Zinc/iron regulated transporter-related protein 71B): involved in, IBA

Further genes annotated to more specific terms (134):
- ABCB7 (ATP binding cassette subfamily B member 7)
- Ae2 (Anion exchanger 2)
- AGBE (1,4-Alpha-Glucan Branching Enzyme)
- anne (anne boleyn)
- Asph (Aspartyl beta-hydroxylase)
- ATP7 (ATP7)
- Atpalpha (Na pump alpha subunit)
- BI-1 (Bax Inhibitor-1)
- Calx (Na/Ca-exchange protein)
- Catsup (Catecholamines up)
- CG10470 (uncharacterized protein)
- CG1090 (uncharacterized protein)
- CG11367 (uncharacterized protein)
- CG11703 (uncharacterized protein)
- CG11975 (uncharacterized protein)
- CG12061 (uncharacterized protein)
- CG12376 (uncharacterized protein)
- CG13077 (uncharacterized protein)
- CG13078 (uncharacterized protein)
- CG13223 (uncharacterized protein)
- CG14671 (uncharacterized protein)
- CG14743 (uncharacterized protein)
- CG14744 (uncharacterized protein)
- CG16935 (uncharacterized protein)
- CG17167 (uncharacterized protein)
- CG17593 (uncharacterized protein)
- CG1840 (uncharacterized protein)
- CG33310 (uncharacterized protein)
- CG33672 (uncharacterized protein)
- CG33932 (uncharacterized protein)
- CG42542 (uncharacterized protein)
- CG42638 (uncharacterized protein)
- CG4704 (uncharacterized protein)
- CG5157 (uncharacterized protein)
- CG5250 (uncharacterized protein)
- CG5348 (uncharacterized protein)
- CG5421 (uncharacterized protein)
- CG6230 (uncharacterized protein)
- CG8399 (uncharacterized protein)
- CG9592 (uncharacterized protein)
- Cisd2 (CDGSH iron sulfur domain 2)
- ClC-c (Chloride channel-c)
- Cln3 (Cln3)
- Cpn (Calphotin)
- Ctr1A (Copper transporter 1A)
- Ctr1B (Copper transporter 1B)
- DAT (Dopamine transporter)
- Dop1R1 (Dopamine 1-like receptor 1)
- Dop1R2 (Dopamine 1-like receptor 2)
- emei (emei)
- EMRE (Essential MCU regulator)
- Fer1HCH (Ferritin 1 heavy chain homologue)
- Fer2LCH (Ferritin 2 light chain homologue)
- Fer3HCH (Ferritin 3 heavy chain homologue)
- fh (frataxin)
- GPHR (Golgi pH Regulator)
- Grx3 (Glutaredoxin 3)
- Irp-1A (Iron regulatory protein 1A)
- Irp-1B (Iron regulatory protein 1B)
- IscU (Iron-sulfur cluster assembly enzyme)
- Itpr (Inositol 1,4,5,-trisphosphate receptor)
- JYalpha (JYalpha)
- lovit (loss of visual transmission)
- Mco4 (Multicopper oxidase 4)
- MCU (Mitochondrial calcium uniporter)
- MICU1 (Mitochondrial calcium uptake 1)
- MICU3 (Mitochondrial calcium uptake 3)
- MME1 (Mitochondrial Magnesium Exporter 1)
- Mvl (Malvolio)
- Nckx30C (Nckx30C)
- Ndae1 (Na[+]-driven anion exchanger 1)
- Nhe1 (Na[+]/H[+] hydrogen exchanger 1)
- Nhe2 (Na[+]/H[+] hydrogen exchanger 2)
- Nhe3 (Na[+]/H[+] hydrogen exchanger 3)
- nrv1 (nervana 1)
- nrv2 (nervana 2)
- nrv3 (nervana 3)
- Oamb (Octopamine receptor in mushroom bodies)
- Pdzd8 (PDZ domain containing 8)
- PMCA (plasma membrane calcium ATPase)
- Rbcn-3A (Rabconnectin-3A)
- Rbcn-3B (Rabconnectin-3B)
- RyR (Ryanodine receptor)
- scaf6 (SR-related CTD associated factor 6)
- Scox (Synthesis of cytochrome c oxidase)
- Seipin (seipin)
- SelG (Selenoprotein G)
- SERCA (Sarco/endoplasmic reticulum Ca(2+)-ATPase)
- sesB (stress-sensitive B)
- Slc45-1 (Solute carrier family 45 member 1)
- Snapin (SNAP associated protein)
- SPoCk (Secretory Pathway Calcium atpase)
- Stim (Stromal interaction molecule)
- Syx5 (Syntaxin 5)
- THADA (THADA)
- trp (transient receptor potential)
- Trpgamma (Transient receptor potential cation channel gamma)
- trpl (transient receptor potential-like)
- Trpm (Transient receptor potential cation channel, subfamily M)
- Trpml (Transient receptor potential cation channel, mucolipin)
- up (upheld)
- VGlut (Vesicular glutamate transporter)
- Vha100-1 (Vacuolar H[+] ATPase 100kD subunit 1)
- Vha100-2 (Vacuolar H[+] ATPase 100kD subunit 2)
- Vha100-3 (Vacuolar H[+] ATPase 100kD subunit 3)
- Vha100-4 (Vacuolar H[+] ATPase 100kD subunit 4)
- Vha100-5 (Vacuolar H[+] ATPase 100kD subunit 5)
- Vha16-1 (Vacuolar H[+] ATPase 16kD subunit 1)
- Vha16-2 (Vacuolar H[+] ATPase 16kD subunit 2)
- Vha16-3 (Vacuolar H[+] ATPase 16kD subunit 3)
- Vha16-4 (Vacuolar H[+] ATPase 16kD subunit 4)
- Vha16-5 (Vacuolar H[+] ATPase 16kD subunit 5)
- Vha36-1 (Vacuolar H[+] ATPase 36kD subunit 1)
- Vha36-2 (Vacuolar H[+] ATPase 36kD subunit 2)
- Vha36-3 (Vacuolar H[+] ATPase 36kD subunit 3)
- Vha55 (Vacuolar H[+]-ATPase 55kD subunit)
- Vha68-1 (Vacuolar H[+] ATPase 68kD subunit 1)
- Vha68-2 (Vacuolar H[+] ATPase 68 kDa subunit 2)
- VhaAC39-1 (Vacuolar H[+] ATPase AC39 subunit 1)
- VhaAC39-2 (Vacuolar H[+] ATPase AC39 subunit 2)
- VhaAC45 (Vacuolar H[+] ATPase AC45 accessory subunit)
- VhaAC45RP (VhaAC45-related protein)
- VhaSFD (Vacuolar H[+]-ATPase SFD subunit)
- wash (washout)
- Wdr24 (WD repeat domain 24)
- Zip42C.1 (Zinc/iron regulated transporter-related protein 42C.1)
- Zip99C (Zinc/iron regulated transporter-related protein 99C)
- ZnT33D (Zinc transporter 33D)
- ZnT35C (Zinc transporter 35C)
- ZnT49B (Zinc transporter 49B)
- ZnT63C (Zinc transporter 63C)
- ZnT77C (Zinc transporter 77C)
- ZnT86D (Zinc transporter 86D)
- zyd (zydeco)
